# regulation of female receptivity, post-mating

Organism: Drosophila melanogaster
Source: Gene Ontology annotations
Aspect: biological process
Evidence codes: IEA electronic annotation; IMP mutant phenotype; TAS traceable author statement

Any process that modulates the receptiveness of a female to male advances subsequent to mating.

Genes annotated directly (8):
- CG17575 (uncharacterized protein): involved in, IMP PMID:18085830
- CG9997 (uncharacterized protein): involved in, IMP PMID:18085830
- Dup99B (Ductus ejaculatorius peptide 99B): involved in, IEA
- Est-6 (Esterase 6): involved in, TAS PMID:17789533
- lectin-46Ca (lectin-46Ca): involved in, IMP PMID:18085830
- lectin-46Cb (lectin-46Cb): involved in, IMP PMID:18085830
- SP (Sex Peptide): involved in, IMP PMID:15694303; IMP PMID:24991958; IEA
- sra (sarah): involved in, IMP PMID:15611177

Further genes annotated to more specific terms (14):
Acp32CD, Acp33A, Acp36DE, Acp98AB, antr, aqrs, EbpII, egh, Esp, frma, hdly, intr, Sems, SPR

Identifier: GO:0046008
Parent terms: is a regulation of female receptivity
Child terms with annotated genes: negative regulation of female receptivity, post-mating (16)
